hsa-miR-4466
Homo sapiens, Harmonizome dataset TargetScan Predicted Nonconserved microRNA Targets

Link: http://www.targetscan.org/cgi-bin/targetscan/vert_70/targetscan.cgi?mirg=hsa-miR-4466
Set type: microRNA
Association: target gene-microRNA associations predicted using nonconserved miRNA seed sequences
Measurement: association by computational motif search

Genes (131):
PHLDA1, RNASE7, G6PC3, TBK1, GPR55, CDKN2A, MYORG, ICAM3, DCANP1, LRIG2, PKD1, PIP5K1B, TGFBI, PIGR, LCN2, PLXNB2, HEG1, MICAL3, OPA3, DGAT1, FARP1, BHLHE41, CHMP1A, PCYT1B, TEDDM1,
KCNH6, NXNL2, ENDOV, JMJD6, FBXO27, URM1, ZMIZ1, HARS1, FADD, ACO1, DDX23, ALDH3B1, R3HCC1, NNAT, CNTFR, MAPK1, CD247, RARA, CAMK2B, GAS7, PITPNM2, FBXL16, PODXL2, PEAR1, CHST15,
NAA60, AP3D1, ADGRF2P, RBM38, SLC8B1, DRC4, SYDE1, ZNF853, RUNX1, RAD1, EPB41L2, TKFC, DEPDC5, GNE, TUBB4A, MPPED2, GLIS3, SUN3, DCST1, CACNG2, SPATA31J1, FAIM2, APOH, DLL3, TMEM176B,
ZNF22-AS1, STARD7, SCARA3, ADAM30, C14orf119, PPEF2, SLC22A20P, DRC3, TTC21B, RIPOR3, DUSP8, CA6, GNG7, WDR7, OTUD4, REPS2, CRAMP1, LHFPL4, NKAIN1, SLC29A4, XRRA1, TMEM163, POLR1G, CABLES2, GAPDH,
RPH3A, RAX, ABTB2, SSTR1, TMT1A, FUT6, BORCS8, EXOC3, AQP8, PPP1R12C, CRYAA, LCLAT1, ANKS1B, ILRUN, REPIN1, LEPR, QPCTL, ZDHHC1, OTUB2, NCAPH2, TCTN2, TBC1D16, SLC6A8, MXD3, SYN1,
CARINH, SPATC1L, ME2, SIRT7, PEX16, TRIM14
